Phenotype: decreased mitochondrial translation
Species: Schizosaccharomyces pombe
Database: PomBase single-locus phenotype annotations
Description: A cellular process phenotype observed in the vegetative growth phase of the life cycle in which the occurrence of mitochondrial translation is decreased.
Identifier: FYPO:0002056
Synonyms: decreased mitochondrial protein biosynthesis; decreased mitochondrial protein synthesis; decreased mitochondrial translation during vegetative growth; reduced mitochondrial translation
Parent terms: is a decreased translation; is a abnormal mitochondrial translation

Genes whose perturbation gives this phenotype (11):
- aco2 (aconitase/ribosomal domain-containing protein): aco2-RDdeltaNLS (partial_amino_acid_deletion, Overexpression, gel electrophoresis) PMID:25724335
- atp1 (F1F0 ATP synthase subunit alpha): atp1-A2313 (partial_amino_acid_deletion, Not assayed or wild type, gel electrophoresis) PMID:6214396
- atp2 (F1F0 ATP synthase subunit beta): atp2-B591 (partial_amino_acid_deletion, Knockdown, Enzyme assay data) PMID:6214396
- bot1 (mitochondrial ribosomal protein subunit S45): bot1-Myc (fusion_or_chimera, Not assayed or wild type, gel electrophoresis) PMID:18245278; bot1-GFP (fusion_or_chimera, Not assayed or wild type, gel electrophoresis) PMID:18245278
- mrh5 (RNA helicase): mrh5-E262A (amino_acid_mutation, Not assayed or wild type, Other) PMID:38499152; mrh5delta (deletion, Western blot assay) PMID:34634819; mrh5delta (deletion, Other) PMID:38499152; 1 more
- mss116 (ATP-dependent RNA helicase Mss116): mss116delta (deletion, Substance quantification) PMID:38604460
- mtf2 (translation protein): mtf2::kanMX6 (disruption, Not assayed or wild type, Western blot assay) PMID:29458562
- mti2 (translation initiation factor IF-2Mt): mti2delta (deletion, Western blot assay) PMID:31350787
- pmt1 (DNA methyltransferase): pmt1delta (deletion, transcript expression level) PMID:30715423
- ppr10 (protein Ppr10): ppr10delta (deletion, Western blot assay) PMID:33049028; ppr10delta (deletion, Other) PMID:33049028
- tsf1 (translation elongation factor EF-Ts Tsf1): tsf1delta (deletion, cell growth assay) PMID:15695360
